# PMC2849843__F1

Organism: Homo sapiens
Source: Harmonizome dataset PFOCR Pathway Figure Associations 2023
Set type: pathway

Schematic presentation of PI3K-Akt signaling (Pathway Figure Optical Character Recognition, )

Genes (8):
TSC2 PTEN TSC1 PDK2 BAD MDM2 PDK1 PAX8

Study: PMC2849843
Link: https://pfocr.wikipathways.org/figures/PMC2849843__F1.html
